# Cochlear nuclei

Organism: Mus musculus (genes given as human orthologs)
Source: Harmonizome dataset Allen Brain Atlas Adult Mouse Brain Tissue Gene Expression Profiles
Set type: tissue
Association: gene-tissue associations by differential expression of gene across tissues
Measurement: gene expression by in situ hybridization

High expression (903):
FOXD4 GATA3 TDRD9 TEDC2 RENBP ST7 CLMP CA7 ACKR5 CWC22 CCL20 MRPL17 TERF2IP MAFB ACER2 LRRC8A FKBP7 KIAA1614 FZD9 ADGRG3 SPRR3 OTUD7B ACSM2A PCGF1 NOL10
C8B INHBB PTGER4 NOL8 NRM CDC37 AP5S1 ATL3 OLIG2 TMEM26 SF3B5 ADGRF3 PRXL2C RANBP10 CDH3 CCDC63 GNAT3 C5orf52 OCLN REC8 CARD9 OR51S1 ETV2 STAC2 ARHGEF12
GSX1 SYPL1 NSUN5 MRPL13 IL6 LSAMP ADGRG4 FBLN5 TP53BP2 SERPINF1 LPAR4 S1PR2 TMEM98 TAS2R39 CCDC85A SEC11C LIF DNAJC15 SLCO4A1 LDAF1 DAZ2 ESAM SVEP1 SEC13 ADGRA2
SYNRG CYP27A1 LMAN2 FRMPD1 BZW2 SSPOP RASSF8 NAT2 HMCES NIBAN2 ANXA9 KLC3 GPR119 CUL5 PHPT1 CYP4F12 MRS2 RHOT2 ATAD2B SEMA7A ATG2A MEX3A ATP5PD SCNN1B DNAJC19
CREB5 TWIST1 CCDC117 FAM234A NOTCH2 KPTN LCP1 KRT23 KYNU GCKR UNC13D ACTR6 MRPL1 NDP RAPGEF3 ETNK2 MTRR DQX1 KCNE2 ARMH3 TAX1BP3 TMEM232 CNTFR CTNNA1 ENPP6
S1PR3 MTUS2 PITRM1 ARHGEF19 DVL3 LPP ESM1 CEP70 EZR MGMT TRNAU1AP PYGM FMN1 ARID5A FKBP9 LPXN TSSK3 ENPP2 CFAP263 GOSR1 MTHFD1L TRIM17 PCYT2 TBC1D7 TRPV4
CCDC157 NAALAD2 TRAF3IP3 MTRES1 GOLGA1 RAB11B FBXW8 LRRC1 WDR36 UBE2D2 ANK1 EPS8L1 CFAP57 CKM CD28 MORC1 TRPT1 ZNF488 GUCA2A COX6A1 TMEM108 CDH17 ZNF383 FBXL21P STARD13
HOXD8 PCF11 STK24 CD164 CYSLTR1 ACKR4 CSRNP1 STEAP1 SLC4A5 RAD23A NUDT9 YAE1 UNC119B EPM2A ACOX2 TEAD1 SIRT5 HSD17B12 RHOG P2RY13 ACAA2 TRAF2 MMRN2 GRB7 ZSWIM1
KANK2 LGMN GAS6 COX6B2 RHBDF2 WDSUB1 ITIH2 COX4I2 MLLT1 ZZEF1 PGPEP1 ZYX CROT FBN1 C5AR1 GLDN ADGRA3 SEPHS2 RBMX HIC1 RTEL1 C8orf82 LAPTM4A SLC2A5 MFAP4
ADGRF2P RBP1 ELK3 DELE1 ADAM2 HAND1 TPCN1 COL9A3 CRYBA2 CFAP65 PRR15 ANKH SSTR3 BAX OSGIN1 MIGA1 HPDL CST9L LIAT1 CLDN2 ECRG4 SCRT1 HOXC5 CCDC54 MCOLN3
EPN3 PDSS1 TNFSF12 CCDC126 PABIR1 RCBTB1 FAF1 PRXL2A DAAM2 WDR76 RASGRP4 TARS2 ELOA GPR150 SOD3 SLC25A20 PPARG EIF2A UBE2T OTOL1 HEMK1 ADAMTSL5 TSPO SOAT1 TAX1BP1
ZDHHC5 CXCR5 ATP6V0A2 SLC12A2 OTX2 TERT ZNF790 TEK DTX2 PYCR3 RUSC2 GUSB TRPM3 SDS IL6ST CCR5 NPAT EPAS1 SLC35G1 PCOLCE FBXO40 FADS6 SACK1H GRK2 TBC1D1
ATP4A MPP7 ATP5MG SAXO2 NFE2 SUV39H2 POU2F3 PGGT1B DDX60 SULT1C2 NDUFC2 PVALB IGF2BP2 TXLNA COL8A2 ZCCHC8 RAP2C HEPH LYRM9 MYH14 PSMD12 ADSS1 ADCK2 IQCE HOXA9
RCOR1 RHOQ WNT11 AQP5 ITGB4 ELMO3 ERCC6L EPHX1 ZSWIM7 F13A1 CNOT2 NCR1 WLS F2RL3 ELOVL5 CASS4 JHY CCR9 RDH5 RIBC1 NRARP SLC36A3 ANKIB1 MAGEB1 TMEM101
ANKS1A CUL2 ACO2 NCKAP5 CCR3 NFYA SLC25A3 ZKSCAN8 PAG1 SLC16A9 RIMKLA CFAP91 PIR S100A8 FBXW10 THYN1 EFEMP2 FANCM TBC1D9 KCNJ13 MELTF C15orf61 PBXIP1 OLFML1 CD82
NIFK CRYZ PTGDS ALPL SPG11 POLE2 ERCC3 KYAT3 GGACT MYH11 EFCAB14 DHX29 C5AR2 CCPG1 MIOS ANXA5 ABTB1 TULP1 PLEKHG6 PIGP CLEC6A TBX10 LIM2 ATP1B2 KCNQ4
FOXD1 SYVN1 TSEN54 GSTM5 LRG1 WIPF1 SLC39A12 SOSTDC1 IGFBP7 SREBF1 DPPA5 LPAR2 KANSL3 TSFM SMAD7 SLC6A17 FAM120A IGFBP2 SYCE3 LOC81691 ARL3 TSSC4 WDR86 CFAP206 PHKB
NUDT21 ST13 TFAP2A ALS2CL ACE ATP5F1A HP RPUSD4 TOR3A POMC ETFRF1 SLC24A5 CENPH E2F2 CCR1 TEX12 FAM180A SPMIP3 GLUL PSAP OR52J3 FAM110C FOLR1 PITX3 SOX6
OTOP2 FMO4 ACE2 KCTD8 ACADSB SH2B1 STXBP4 IMPG2 MPC2 LVRN CLDN1 HOXB9 CCND3 CASZ1 EEF1AKMT2 ID1 TPT1 BUB1 CLEC11A SLC25A31 R3HCC1L NCAPH ZFYVE1 MNMIP1 NID2
REX1BD ITPK1 RNF207 PIPOX ZUP1 PICALM CLDN18 PACSIN2 ABCA4 EOGT SPATC1 SUSD6 SLC22A14 TMCC3 TERB2 ZNF691 CFAP54 KCNJ10 XKR8 GJC3 ABCC1 F9 NELL1 OCA2 ZNF175
OTOG RTL4 ICOS NAF1 APOM CHCT1 LRRC39 LIFR PTPN6 MLST8 FBRS TNS2 RAB2B RPAP2 SCYL1 CARNS1 MRPL18 HMGCS2 SF3A1 FZD4 HPGD CHRNA9 ATF6 MAVS SLC16A1
ANTXRL MARCHF3 POLR1E EDAR SELENOP GUCA1B FGD4 MS4A3 YAP1 ENPEP PRRG3 HNRNPH2 PRMT3 TMEM120B F5 RBM15B ANKAR FBLN7 ZFP28 TNMD C1RL MATN3 MRC2 PHLDB1 NUMA1
MCRS1 F11R NDE1 NPHP4 TLE3 FOXR2 COX7A1 BHLHA9 ATP1A4 LGALS3 SLAIN2 ITGB8 FKBP14 KCNK13 GSN CAB39L WHRN PLAG1 CXCR6 TFPI2 OPTN PGBD1 CDK19 VARS2 TMEM234
TBATA SPHKAP FBXW9 SNAI1 F2 TMEM95 MAP1A PPP6R3 NUDT7 DCTD DIPK1C PDLIM4 COX6B1 GLUD1 EMX2 PRELID2 FIGNL1 CDT1 QKI IL1A TCN2 C1QTNF5 HIGD1B LKAAEAR1 AUH
GLTP IBA57 ITIH5 GCM1 ABHD3 DCUN1D1 SAA1 NEDD1 TIMD4 FGD2 PEX10 CCDC14 MSANTD4 MAPK14 WFDC2 ASB11 GPR68 CSRNP2 PKN2 AP5B1 EHD4 SLC22A4 DCAF4 TCL1A CPAP
FAM216B C6orf141 GPR39 INPP5J TTR S1PR4 SPARCL1 UBE2F CYP4A22 GDF7 RBM38 HEXIM1 MRPL47 KRT5 BBOF1 CEP295NL TRIM3 CD300E C1orf115 BCAN FOXH1 TRIM37 ZFP36L1 MITD1 CLTB
STK39 CHRAC1 STEAP4 BAMBI BRPF1 SEMA3B GOLIM4 DLL4 UBXN10 PRR32 TMEM72 PYROXD1 SLC26A2 PSMC1 PARN CD74 TRIM71 NAGPA SRGAP2 DNAJC1 GNG5 ADAMTS4 ETFA ITGB7 NAAA
COL1A2 GRIN2C SERPINB9 WDR55 MAPK15 ENTR1 PAQR4 GYPC PDS5B TMEM245 CDC34 SNAPC4 PPP2R1B FAM219B DAD1 CCNI MGP PIEZO2 EPS15L1 TUSC1 SLC46A1 TAF6 SLMAP TMEM154 ARHGAP33
CRB2 RPGRIP1 OR52D1 CKB SCX FMO5 SHMT1 DDAH2 NELFE ADRB2 BOP1 CNTN5 ADORA2B HOGA1 NPR3 FSHB MREG UNC13C SLC25A19 C12orf71 SGK1 MYO1D EIF4G2 SPC24 DLST
CDH15 NRTN EIF2B4 BOLA3 SSR4 ZNF267 SP110 BMPR1A EEF2 STRA6 GTF2E2 SULF1 CDHR1 GGH TCAIM ASXL1 PPM1B UQCRHL COL8A1 NQO2 MEI1 PACS2 C3orf18 ARHGEF6 STYK1
PKLR SGMS2 NRXN1 MAPKAPK2 PLIN4 TYMP RRP36 ARMH4 COL27A1 UQCR11 GPR174 PLA2G7 CENPU YIPF6 LONP2 CDC40 NR1D2 PRELP LRFN4 NAT9 FAP IQUB NFIC P4HA2 ENTPD2
SLC19A1 MYBBP1A NAALADL2 SERPINH1 LZTS2 CFAP298 ARMH1 ALKBH5 MTUS1 CHGB VCAM1 ING3 TAS2R14 SFXN5 TMEM237 ETV6 LRRK1 CHD7 BNIP1 LAG3 PHLDB2 INO80C C1orf116 APP ROBO4
SACK1A CSAD ZNF658 INF2 TNS4 RBM8A ZNF717 APAF1 DUSP13B MYO7A RAI2 TJP2 TREML2 ZNF780A LRRC49 RALGAPA2 FADS2 MAP2K6 ST3GAL3 TMEM50B USH1C GLB1L2 DYNC1I1 PLBD2 RPP25L
VASN ZCCHC4 MMP2 OR11L1 GOT1 MYOF ATP5MJ ODAD4 IQSEC3 SLC29A4 GPRC5C NCKAP1L SLC5A6 CCDC171 FOXC1 SFRP1 PLA2G10 EDF1 ACACB ADARB1 UFM1 APOA2 C1orf21 TRPC7 KRT222
MMP24 CYP2F1 ACY1 RFC2 ADA OR51B6 LYSMD3 ENG NCAPD2 PTHLH FGF1 JPT2 TRMO TGS1 PTAR1 EVI2A TNFRSF1A MARCHF8 CHCHD10 CYSRT1 NDUFA7 PAX9 TMEM177 ATP2A3 BNC2
HOMER3 ACY3 STXBP3 RFX2 C19orf25 ZBTB48 CKAP2 LCORL MZB1 IRX1 AQP4 POU2F1 SCP2 INPP1 SLC16A4 SDR9C7 MPPED2 ECM2 MMP14 C12orf60 SORBS3 KCNK7 PCNA SPP1 CA2
SMC1B ASTN2 RNASET2

Low expression (680):
LRFN3, ADGRF1, ASF1A, CNGB3, PRKG2, LOC100505767, SPINK1, CRYL1, CSTF2T, HSD17B6, HELT, GPR83, CASP6, TNFSF15, GPER1, TXNDC17, ZNF407, IFT54, MAGOHB, CIDEA, ANKRD1, GABRR2, GNG4, CGA, TRPM6,
AKNAD1, DLX6, RBBP9, CR1L, PCDHGA11, FGF23, VIP, OVGP1, CALCR, PKD1L1, LIPT1, MECP2, FAM120C, GP1BB, CHSY1, ABCB11, SAG, PLXNA3, PTPRO, UBQLN2, PYY, USP12, GATA1, PPEF1, PAMR1,
JPT1, SLCO4C1, CYB561D1, PDE8B, ASB4, EPHX2, GABRR1, NCOA5, MRPL50, PNOC, SNAPC2, NR0B1, VAMP5, MYO3B, PCDHA5, SLC25A29, SGSM2, DGUOK, HUNK, FAM76A, EFCC1, PRRC2B, ARVCF, PGAP1, SREBF2,
HSPA1L, CST7, HAUS6, PTPRU, HPX, SPMAP2, AKT1S1, ADH4, HPF1, AMN, SPECC1L, TMEM131L, AVPR1A, EFNA4, SPRED3, NPC1L1, SMARCA4, UTS2B, GPR55, PIANP, RUNX2, ABI2, RPS6KA4, SLPI, XPNPEP1,
BTN2A2, VAMP2, ENTPD8, OR51I2, ZFP57, EHF, UPF3B, SPACA7, OR6N1, VPS51, KLHL14, SSBP1, RHBDL2, GPA33, CDCA4, SPRN, ARNT2, HNRNPAB, CHMP1B, C9orf43, FUBP3, ITLN1, DONSON, GNB1L, GNAO1,
AFF4, DCC, SEZ6L, SNCAIP, WWP2, FOXJ2, PHKA1, GARNL3, PCDHA11, FAT3, CDH10, NPTX2, PAX7, ESR1, TACR1, ZIC4, FBXO10, GGCX, CHFR, TMEM50A, NSD3, GRB2, ENC1, TMPRSS3, HDGFL3,
MYOCD, UNC13A, KCNK2, PCDHA3, VWC2L, LEFTY2, GFRA3, PDE3B, SDF4, PTPN1, SEC61B, HMMR, VEZF1, LY9, HTATIP2, EPHA7, NUP205, RASGEF1A, NFKB2, FNDC9, DSG4, GDPD3, GPR146, LRRIQ4, TFE3,
TMEM74, RNASE10, CGGBP1, FAM53C, ZFP1, NDC1, IHO1, LMOD3, HPCAL4, DUT, SPOCK3, PNRC1, RHAG, PPID, BRD3, ALX3, ZFR2, H3C15, LZTS3, CRB1, ARHGAP39, COMMD1, UXT, MYEF2, CHST6,
SEPHS1, SRSF3, SMYD3, L3MBTL1, YY1, MBOAT7, FTMT, TRIP13, BRD1, UTP14C, KPNB1, SUSD2, SPATS2L, FLT3LG, LHFPL4, ACAP2, ALX4, ANKRA2, TNFRSF11A, CASR, WFDC5, ASNSD1, SIM2, NPHP1, CPA5,
PAXX, CNN2, GPALPP1, CIAO2A, ZNF628, PTPRG, LRTM2, TET2, LRRC63, CREG2, CEP89, PCNP, CMTM2, RTKN2, AATF, NGB, CYB5A, NUB1, KCNJ2, VAPA, URI1, GPR101, RGS9, TIMCC, OR10S1,
RBM12B, TACR2, CEP170, KMT2E, STRN4, NFRKB, IL17D, POLA1, IL1RAPL1, AFM, USP29, BAK1, GRM7, KCND1, NT5C, AHCTF1, TMOD3, SOX12, PRSS45P, NXPH2, WRNIP1, NUDCD1, GJB3, ANKRD44, IGBP1,
TAC3, AGO2, OSCP1, TLL2, MEOX2, RASAL1, SEMA4B, SF3B1, E2F3, KRTAP15-1, URM1, RNF166, LOC728392, FUT7, SMARCA1, SACK1B, SENP8, MINDY1, CHD1L, MRGPRE, FGF7, PYCR2, CRELD2, TTC7A, MPZL1,
CCDC125, CFAP20DC, CEMIP2, GTF3C2, ZNF512B, TRHDE, LTK, TFR2, DZIP3, SLC1A4, SH3GL3, LRCH2, ORMDL1, H2AC4, CRYBG1, GNGT2, ARL16, SMURF2, RTF1, GCC1, NEIL2, TMEM40, FARSB, CRK, CELF5,
SHC3, ZFR, NOXA1, USP27X, SPDEF, CNN1, GNG2, CXCL2, ROCK1, SLF2, FCRL5, APOA1, NLGN1, GNGT1, AIPL1, PTOV1, SLAMF1, NPAS3, RHOV, ASTN1, JAG2, TANC2, SYF2, FAM117B, LRRC15,
LAMA4, TTYH3, NAT8B, GOLGA5, BCL10, CNNM1, SYNPR, ECD, PCDH19, PKIA, OR52L1, FBXW4, KISS1, CSMD1, DOHH, TPO, PSD, AGL, CDK15, RAPSN, CERS5, MOSPD3, PDPK1, PLAUR, OTOS,
N4BP1, TRPM1, FBXO25, GHRHR, MRAS, ASB7, RBM22, AMT, CACNA1B, ZNF569, SACK1F, MORN4, SH3GLB2, DICER1, CHST10, HERC1, ICA1L, COMMD10, MSL1, SELP, ATP2B4, HYPK, GPR139, RXFP3, ZNF319,
ERN2, SLC25A14, GRIP1, INTU, GOLM2, NXPH1, ZMYM2, CNPY3, CSPG5, ZDHHC17, UBE2E3, SCAP, MED11, GPR107, TRUB2, DRD3, CARTPT, PTP4A1, PTPN23, TBX6, ALOX15, SLC7A1, COX17, GABRQ, SCN3B,
MYCBP, PPP6C, CLCN2, HIKESHI, NOD2, PRKCE, TRAIP, CLCA4, TAFA5, TMEFF2, DDOST, SEMA4D, FAM50A, GPD2, FBXW11, CASD1, TMEM201, RGS9BP, AK2, KREMEN2, GAP43, MTTP, OLFM2, SLC24A3, BLOC1S2,
RAB3GAP1, UBALD1, MAZ, SEMA4F, PRG3, VSTM2B, SETD5, MBD6, PRKAR2A, BCR, P4HTM, JCAD, PIM2, OGFOD1, ATG9B, DCP1B, CDCA2, TYW3, TRERF1, UBE2Q2, PLPP2, SRP14, ZMIZ2, IDH1, GDF15,
DNAJC14, ZNF281, CHAC1, CLCN1, WAC, TNIK, CACNA1E, SP4, DPP4, AGGF1, ZNF143, LRFN2, YTHDC2, PACS1, DCAF7, PPP1R35, LY6H, B4GALNT2, CD46, CDK4, PABPN1, SELENOK, GPX3, SLC39A10, DEDD,
CFP, ATPAF2, NGF, ANAPC7, PTPRS, QPCTL, GMPR, TIPE1, DNASE1L2, ZNF513, SLC24A1, TUB, CNIH2, DUSP7, NTSR1, PCDH18, LYRM4, PILRA, TOR2A, ABCC9, BMPER, NEUROG3, TYR, TPH2, DPP10,
GHDC, BBS4, USP34, SLC27A3, OMP, SMCO1, RER1, BMF, PIK3R5, FAF2, BRK1, COA8, HERC4, BRWD1, MAN1B1, MVD, FSTL5, RTL1, KCNA6, GABPA, BANK1, DCBLD2, AQP8, NR3C2, CPNE1,
PAK6, LRRC7, DOLPP1, C1QB, GPRIN1, SLC61A1, TENT5A, DNAAF5, RPTOR, LIMS2, RNASE9, SNX30, PCDHA9, SLC22A1, LAPTM5, TBXT, CLEC1A, BCL11A, CCDC51, ST8SIA3, DPYS, AKAP11, PLEKHM3, MLLT3, ZNF804B,
GINS1, GPM6A, RNASEL, DBNDD2, NT5C1B, NYAP1, KLKB1, LIMCH1, DHX9, CHUK, LCT, FYB1, TWIST2, SOWAHA, RNPEP, CCDC116, RNF168, WRAP73, SRSF1, STARD4, PPP1CB, SHISA9, FBXL2, ZMYM6, PIAS4,
SYNJ2BP, MORF4L2, PIGW, KAT7, YJU2, HDGFL2, SIRPA, PGAM5, C1QTNF6, SUB1, ANKRD39, NR2E1, SSR2, SERPINA11, TFAP2C, PTBP2, LASP1, SMNDC1, TP53BP1, TRAPPC3L, PRICKLE1, GAPT, LMLN, SAMD5, OSTM1,
ZMYM5, NR2C2, LINGO2, ZFYVE16, SLC8A1, TNFRSF14, WDCP, TDRD1, SCN2B, PCDHA1, PITX1, TAFA4, TINF2, ANGPTL7, CLDN22, TYMS, NAA25, TNFRSF13C, LRP1B, C9orf85, ALK, ACTR2, PNMA5, GNAQ, CCER1,
UBE2G2, CTNS, ADAM15, SYDE2, UVSSA, MAPKBP1, DUSP22, CSMD3, PASK, NOTO, CLEC7A, CCR10, SREK1, R3HDM1, PPP1R1A, SCAI, GEMIN5, SENP7, DGKB, CHD5, POLDIP3, SFT2D1, PHLPP2, HOXC8, B3GNT1,
L1CAM, ADSS2, ASCL1, SPINT4, TMEM126A
